Edwardsiella tarda: curated Gene Ontology annotations
Source: UniProt-GOA
Evidence codes: IDA direct assay; IEP expression pattern; IMP mutant phenotype; IPI physical interaction; ISS sequence or structural similarity

catalase activity (molecular function, GO:0004096)
- katB (Catalase): enables, IMP PMID:12949187

protein binding (molecular function, GO:0005515)
- evpP (EvpP): enables, IPI with UniProtKB:Q6EE19 PMID:17986187
- eseG (EseG): enables, IPI with UniProtKB:Q4G4D3 PMID:20855515; enables, IPI with UniProtKB:P68366 PMID:20855515
- fur (Ferric uptake regulation protein): enables, IPI with UniProtKB:Q83WB2 PMID:21953460
- evpC (EvpC): enables, IPI with UniProtKB:A8YQR4 PMID:17986187
- escB (EscB): enables, IPI with UniProtKB:Q4G4D4 PMID:20855515
- phoU (Phosphate-specific transport system accessory protein PhoU): enables, IPI with UniProtKB:G3LTY8 PMID:21953460; enables, IPI with UniProtKB:G3LTY9 PMID:21953460
- phoB (Phosphate regulon transcriptional regulatory protein PhoB): enables, IPI with UniProtKB:Q83WB2 PMID:21953460

protein homodimerization activity (molecular function, GO:0042803)
- phoU: enables, ISS

intracellular phosphate ion homeostasis (biological process, GO:0030643)
- phoU: involved in, IEP PMID:21953460

negative regulation of phosphate metabolic process (biological process, GO:0045936)
- phoU: involved in, ISS

negative regulation of phosphate transmembrane transport (biological process, GO:2000186)
- phoU: involved in, ISS

negative regulation of siderophore biosynthetic process (biological process, GO:1900705)
- fur: involved in, IMP PMID:27102497

positive regulation of growth rate (biological process, GO:0040010)
- fur: involved in, IMP PMID:27102497

protein secretion by the type III secretion system (biological process, GO:0030254)
- eseG: involved in, IMP PMID:20855515

regulation of DNA-templated transcription (biological process, GO:0006355)
- phoU: involved in, IMP PMID:21953460

symbiont-mediated perturbation of host microtubule cytoskeleton (biological process, GO:0141028)
- eseG: involved in, IMP PMID:20855515

cytoplasm (cellular component, GO:0005737)
- phoU: located in, ISS

host cell membrane (cellular component, GO:0033644)
- eseG: located in, IDA PMID:20855515
